# ZNF469 (zinc finger protein 469)

Organism: Homo sapiens
Source: ChEA3 tissue library, all tissues
Content: genes co-expressed with the factor in samples of this tissue

Co-expressed genes (300):
ADAMTS2 COL1A1 COL5A1 COL6A1 LOXL2 COL6A2 COL6A3 CREB3L1 PXDN EFEMP2 EMILIN1 ADGRA2 EHD2 ACTN1 CD248 MRC2 LOXL1 RCN3 TAGLN PDGFRB SERPINH1 COL16A1 LRP1 MXRA8 MYL9
CHPF2 FSTL1 SCARF2 FBN1 BMP1 MYH9 TPM4 CKAP4 VASN NTN4 PARVA GPC1 LAMC1 COL4A2 COL12A1 ITGA11 GAS6 ARHGEF17 NCOR2 SYDE1 TIMP2 CALD1 FKBP10 FLNA CAVIN1
LTBP2 BGN NID2 PDLIM7 SH3RF3 FN1 MFGE8 ACAN PLOD1 COL1A2 SSC5D MRGPRF AFAP1 RRBP1 FOXL1 PCDHGB5 TLN1 JCAD TGFB1I1 COL5A2 ELN KIRREL1 LOX STC2 MYO1C
CCN2 SPARC SLC12A4 LAMB2 MYOF NDST1 PLXNB2 CSPG4 EXT1 BDNF TPM2 FOXC2 THBS1 IGFBP4 SMTN ARSJ ZYX NIBAN2 LASP1 CDH11 CD151 EVC MMP14 FRMD6 PCOLCE
MICAL2 ZC3H7B SEC61A1 INF2 TRAM2 CDC42EP1 POFUT2 HEG1 TNRC18 DAPK3 CRIM1 WDR1 BCAR1 TRIO MARVELD1 CHPF LMNA MYLK SH3PXD2A ACTN4 PIEZO1 MYO9B HDLBP CCDC80 FBLIM1
SLC39A13 NOTCH3 PIP5K1C SCAF1 RAI1 ADAMTS12 ITGB1 DDR2 CCND1 DKK3 LGALS1 BCL9L CNOT12 P3H3 ANKRD52 LTBP1 SPOCD1 IGFBP7 CYFIP1 CDC42BPB RAB11FIP5 MEGF6 LAMB1 AEBP1 WNT5B
POSTN ANXA6 OSMR SKI TMEM184B SEC24D VEGFC SDF4 TRIOBP INPPL1 MMP2 RRAS PRRX2 RHBDF1 PDCD1LG2 ALDH1L2 ABCC1 PLEC SORBS3 TNS3 LTBP3 CIC SH3PXD2B CTIF BDKRB2
SELENON GALNT2 NID1 PAMR1 ABL1 CTHRC1 VCL CSRP1 COPZ2 PTK7 ATP2B4 LPAR1 PXDC1 PCDHGA12 FBLN5 LIMS2 TUBB6 SHC1 CEP170B HSPG2 COL18A1 RP11-958N24.1 FBLN2 SMAD3 HTRA3
ECE1 QSOX1 CYTH3 GREM1 EVA1B TAOK2 ENG PCDHGA4 SCARA3 GALNT10 KANK2 LMF2 ADAMTS7 CYB5R3 PLOD3 ITGB5 TFE3 COL3A1 ACTG2 ATN1 MPRIP TBC1D2B PLXND1 NFIC MARCHF4
TGFBI GALNT5 CD81 NCKAP5L THY1 CALU CLIC4 LRP10 PPARD PNPLA6 LAMA4 SCRIB IGFBP6 PKD1P1 IGFBP5 FAM20C INHBA FERMT2 SEPTIN9 ADAM9 ZDHHC8 SLC38A10 PRRX1 PALLD PTPN23
HTRA1 RECK TMEM119 PLXNA3 AKT1 CCN1 ITGA5 CHRM2 INTS1 CORO1C IRAG1 PVR MAFK AHRR PODN MAP4 LZTS2 B3GNT9 CHST3 CLMP NUCB1 RPS6KA2 LMO7 PACS1 RUSC2
THBS2 PPP1R12C RP4-614C10.3 RP11-1212A22.1 TEAD3 WIZ TMEM214 LATS2 CENPB PLXNA1 FOXD1 P3H1 PHLDB1 EPB41L2 MAP3K6 ERF SH3BP4 PHRF1 LAMP1 ARHGAP23 CEMIP MVP TTYH3 TSPAN4 EPAS1
